Tubulin beta (TUBB)
Therapeutic Target Database, successful target

Synonyms: Major cysteine proteinase; Cysteine proteinase cruzipain; Cruzaine; Congopain; Beta-tubulin
Class: Tubulin family
Function: Tubulin is the major constituent of microtubules. It binds two moles of GTP, one at an exchangeable site on the beta chain and one at a non-exchangeable site on the alpha chain.

Drugs by highest clinical status
Approved: Albendazole (binder); Vindesine (binder); Vincristine (modulator); Mebendazole (binder); Taxol (modulator)
Phase 3: Plinabulin (modulator)
Phase 2/3: Batabulin (inhibitor)
Phase 2: BNC-105 (modulator); Lexibulin (inhibitor); ZD-6126 (inhibitor); T-607 (inhibitor); Verubulin (modulator); ABT-751 (modulator); DOLASTATIN-10 (inhibitor)
Phase 1/2: BAL-101553 (inhibitor)
Phase 1: STA-5312 (inhibitor); 1069C (modulator); Simotaxel (inhibitor); ALB-109564(a) (modulator); NSC-639829 (modulator); CKD-516 (inhibitor); Tasidotin hydrochloride (binder); DAVLB-HYDRAZIDE (modulator); ABI-011 (modulator)
Discontinued in Phase 2: CEMADOTIN HYDROCHLORIDE (modulator); S-12363 (modulator); Epothilone D (inhibitor); RHIZOXIN (inhibitor)
Discontinued in Phase 1: Denibulin (inhibitor)
Preclinical: KOS-1803 (inhibitor)
Investigative: TL-1892 (inhibitor); ON-24160 (inhibitor); APH-0911 (modulator); IDN-5390 (modulator); ARC-200 (modulator); XN-0502 (modulator); RTA-301 (inhibitor); 2-m-Tolyl-1H-[1,8]naphthyridin-4-one (inhibitor); 2-(4-Methoxy-phenyl)-1H-indole-3-carbaldehyde (inhibitor); 2-Naphthalen-2-yl-1H-[1,8]naphthyridin-4-one (inhibitor); GNF-PF-117 (inhibitor); 3-bromo-4,4',5-trimethoxy-(Z)-stilbene (inhibitor); 6-ile-ustiloxin (inhibitor); 3,4',5-trimethoxy-(Z)-stilbene (inhibitor); 2-Methoxy-5-(3,4,5-trimethoxy-phenoxy)-phenol (inhibitor); CENTAUREIDIN (inhibitor); MYOSEVERIN (inhibitor); NSC-106970 (inhibitor); Ustiloxin D (inhibitor); PHENSTATIN (inhibitor); Isopropyl 3-(phenylthio)-1H-indole-2-carboxylate (inhibitor); NSC-679036 (inhibitor); 2-Naphthalen-1-yl-1H-[1,8]naphthyridin-4-one (inhibitor); 6-Methyl-2-m-tolyl-1H-[1,8]naphthyridin-4-one (inhibitor); 2-Methoxy-5-(3,4,5-trimethoxy-benzyl)-phenol (inhibitor); COMBETASTATIN (inhibitor); Ustiloxin F (inhibitor); 2-Methoxy-5-(5,6,7-trimethoxy-indan-1-yl)-phenol (inhibitor); 5-Methyl-2-m-tolyl-1H-[1,8]naphthyridin-4-one (inhibitor); 5,7-Dimethyl-2-m-tolyl-1H-[1,8]naphthyridin-4-one (inhibitor); 3,4,4',5-tetramethoxy-(Z)-stilbene (inhibitor); 2-(3-Chloro-phenyl)-1H-[1,8]naphthyridin-4-one (inhibitor); 2,3'-diamino-3,4,4',5-tetramethoxy-(Z)-stillbene (inhibitor); MR-22388 (inhibitor); NSC-664171 (inhibitor); USTILOXIN A (inhibitor); 7-Methyl-2-m-tolyl-1H-[1,8]naphthyridin-4-one (inhibitor); N-(4-(3-(pyridin-2-yl)acryloyl)phenyl)acetamide (inhibitor); COLCHINOL (inhibitor); 2'-amino-3,4,4',5-tetramethoxy-(Z)-stillbene (inhibitor); 2-amino-3,4',5-trimethoxy-(Z)-stillbene (inhibitor); 2-Furan-2-yl-7-methyl-1H-[1,8]naphthyridin-4-one (inhibitor); Thiocolchicine (inhibitor)
